Organism: Homo sapiens
Source: Probes & Drugs

Targets (4):
- BRPF1 (bromodomain and PHD finger containing 1): binding agent; biochemical pActivity 6.86
- BRD1 (bromodomain containing 1): biochemical pActivity 5.86
- TRIM24 (tripartite motif containing 24): binding agent; biochemical pActivity 6.65; cellular pActivity 6.51
- BRPF3 (bromodomain and PHD finger containing 3): biochemical pActivity 5.16

Compound: PMID25974391C34
